cell junction
Homo sapiens, Harmonizome dataset COMPARTMENTS Experimental Protein Localization Evidence Scores

A cellular component that forms a specialized region of connection between two cells or between a cell and the extracellular matrix. At a cell junction, anchoring proteins extend through the plasma membrane to link cytoskeletal proteins in one cell to cytoskeletal proteins in neighboring cells or to proteins in the extracellular matrix. (Gene Ontology, GO_0030054)

Set type: cellular component
Association: protein-cellular component associations by integrating evidence from experimental studies
Measurement: association by data aggregation

Genes (246):
TRPC7, TJP1, CGN, FHL2, PXN, PDLIM7, ENAH, PDLIM5, PNMA1, TUT7, TCF7L2, LIMA1, MYBPC1, EBAG9, PEAR1, MICALL1, LASP1, TNK1, ZDHHC5, PPFIA1, CDH3, CDH1, COQ10B, COBL, N4BP2,
PRICKLE1, HOMER2, CRB3, OSBP, ELMO3, PKP2, PKP3, CABLES2, LUC7L3, SLC3A2, RPUSD1, TDRKH, TJP2, RAB25, RAB23, POLR3GL, RTN4R, KIF22, LMLN, CBY2, MISP, SENP1, HENMT1, FBLN7, TES,
DSG2, LRCH4, SIKE1, MEF2B, MLST8, TNC, CTNNB1, SLC23A3, ZNF236, MOAP1, ZNF185, ERC1, PLEC, MYO5A, HIKESHI, OCLN, GPBP1L1, MAGI1, AATF, CCDC66, HSH2D, IQGAP1, SMC5, MYO18A, ZNF688,
MIGA2, ZYX, FCMR, SHROOM2, ARVCF, PARVA, IGFLR1, DIP2B, GK5, CADM1, MYH9, MYH7, MYH6, F11R, TRIM38, USP40, VASP, NLK, SORL1, MTFR1L, CHRD, CLDN2, REXO2, FAAP20, AFDN,
RAET1E, CDK5RAP2, PCLO, TIMCC, EIF2B2, BCAR1, ARAP2, ZNF16, CLIP4, HOXC5, RASAL2, RASAL1, PRR15, TRMT6, COP1, NAV1, SLC9A2, PLEKHA6, BRSK1, SNRK, ILK, GPATCH1, ING5, GCLM, CMTR2,
RFC1, ABCB6, ABCB1, DCTN6, SLC4A7, NECTIN3, TSR2, ARL2, SMIM11, LRRC7, YWHAG, BASP1, STRAP, CHCHD7, ZNF276, CTXN1, DDI2, PARD3, SNX32, C2CD4B, DSC3, TEKT2, NRIP1, DSP, CNTD1,
ZFP90, CXADR, COPS4, LRP2, FERMT2, ACOT13, PPP1R13L, U2AF1L4, ACSS3, MAP1S, SORBS3, SORBS1, SMPD2, GPATCH2, COBLL1, TMEM164, VPS13B, ERGIC3, ITGA2B, ABI1, XRCC4, FCHSD2, UBXN10, SLC38A6, PLCD3,
IFI30, CFAP418, LDLRAD3, EFCAB11, TPD52L1, LYSET, GPR157, EXD3, MEIS1, ITGAV, ERCC4, CHD2, STAG1, NUMB, LPP, LMCD1, DCAF13, TAS2R42, FAF1, UBOX5, NCAM1, SMAGP, CERCAM, SLC9B2, CDH2,
IQSEC1, GIT1, RASSF4, MYO1B, GID8, SPN, CORO2B, MPP7, FIBCD1, ANKRD45, SDC1, TLN1, TLN2, SHKBP1, TEDC2, CARD6, EXOSC7, GLRX3, AQP4, LAPTM4B, FAM222A, PGS1, NUP214, DNAJC18, AMOTL1,
MRPS18C, TMEM205, AJM1, AGGF1, TADA1, NMT1, AHDC1, JCAD, DHRS7B, TMEM53, LIG4, FRS2, MEPCE, TRIP6, MRPL44, METTL27, FLVCR1, CTNNBIP1, GTF2F1, ARHGAP28, PLAAT1
